# posterobasal nucleus, intermediate part

Organism: Mus musculus
Source: Enrichr library Allen Brain Atlas
Set type: genes expressed above or below the brain average in a brain structure
Resource: http://www.brain-map.org/

Up-regulated or higher (301):
Aamp, Abat, Acadsb, Adamts1, Adcyap1, Adgrg1, Adgrg6, Adra2a, Aldh4a1, Alk, Amhr2, Amigo2, Anapc4, Hap1, Aplp1, Apoa5, Arhgap36, Arl10, Armc9, Arvcf, Asb4, Ascl1, Ascl2, Asl, Ate1,
Atoh1, Atp13a4, Baiap3, Bcam, Bex4, Blcap, Bmper, Brd1, Bub3, C12ORF10, C16ORF52, C17ORF80, C22ORF23, C4ORF33, C5ORF42, Calcr, Camsap1, Carmil3, Cartpt, Cbx5, Ccdc180, Ccdc78, Ccl24, Cd200, Cd8b1,
Cd99l2, Cdc7, Cdh4, Cdhr2, Cdkn2c, Cgref1, Chrm5, Cish, Cldn12, Clec1b, Cnn2, Cnr2, Col22a1, Colec11, Coq8b, Crybg2, Csn2, Ctxn2, Cul7, CYP2J2, Daam1, Ddx39a, Ddx39b, Ddx55, Deptor,
Dlk1, Dner, Doc2b, Donson, Dync2h1, Ece2, Ecel1, Efcab9, Epm2aip1, Epo, Erp29, Esr1, Esyt3, Ets2, Exosc7, Fah, Faim2, Fam161a, Fbxo10, Fbxo17, Fezf1, Fgfr3, Fhl1, Foxb1, Foxj1,
Frmpd2, Fxyd6, Gabrg1, Gabrp, Gabrq, Gal, Galns, Galr1, Get1, Gja1, Gnai2, Golga5, Gpc3, Gpld1, Gpr101, Gpr149, Gpr17, Gpr171, Gpr50, Gpr62, Gps1, Gpx3, Gramd1a, Grb10, Grik1,
Gstz1, Gtf2h2, Gtf2i, Gtf3c2, Ngb, Hc, Hcrt, Hdac7, Hdc, Hook2, Hspa13, Idh1, Il27ra, Il36a, Isl1, Itih3, KIAA1024L, Kmt5c, Krt34, Lgals2, Lgals8, Lin28b, Lin9, LOC728392, Lrrc36,
Lrrc45, Ly96, Magel2, Mapk15, Mboat7, Mcfd2, Mesd, Mindy4, Mmrn1, Mttp, N4bp1, N4bp2l1, Nags, Napepld, Ndn, Ndrg2, Nenf, Nipal3, Nipal4, Nit2, Nkain2, Nnat, Nol3, Nova1, Npy2r,
Nr0b1, Nr5a1, Nucb2, Odad4, Or56a3, Or5ar1, Ormdl3, Os9, Otp, Oxt, P3h3, Pak3, Pam, Pcbp4, Pcsk1, Pcsk1n, Pcyox1, Pdia6, Pdxk, Pdyn, Peg10, Pfdn5, Pgrmc1, Phospho2, Pigl,
Pitpnm1, Pkd1l1, Pkp3, Plagl1, Pmch, Pnma8b, Podxl2, Poldip3, Pou5f2, Prkd3, Prmt2, Prpsap2, Prrt4, Qrfp, Rab27b, Rab9b, Rasgrf2, Rcn1, Rev3l, Rhbdd2, Rimklb, Ring1, Rnf121, Rpl10, Rpl3l,
Rpn2, Rps12, Rps15, Rps25, Rps26, Rps7, Rrp7a, Rs1, Rtl5, Rxfp3, S100pbp, Samsn1, Scg2, Sdc2, Selp, Sema4f, Senp7, Siglecl1, Slc12a4, Slc1a4, Slc25a15, Slc37a1, Slc6a11, Spag16, Spcs2,
Spint2, Spon2, Sptlc3, Ssr1, Ssr4, Stard3nl, Tac2, Tacr3, Tbc1d10c, Tent5a, Tfcp2, Thsd1, Timp1, Tlr9, Tmbim6, Tmed10, Tmed4, Tmem145, Tmem176a, Tmem176b, Tmem183a, Tmx1, Tmx4, Trh, Trhr,
Tro, Ttll8, Tubg2, Txndc5, Ube2q2, Ucn3, Usp11, Usp29, Vat1, Vat1l, Vps11, Wdr6, Wfdc5, Wsb1, Xpc, Zbtb5, Zcchc12, Zcchc18, Zdbf2, Zfp830, Zfr, Zmym3, Zmym5, ZNF483, ZNF519,
Zp3

Down-regulated or lower (300):
Abca5, Abhd6, Acbd5, Acox3, Actr6, Adcy10, Adgrg3, Adgrg7, Ahdc1, Aifm1, Ak7, Alg1, Aloxe3, Ankrd12, Apol8, Arhgef19, Arl6ip4, Art3, Asb11, Bag5, Bdkrb2, Brcc3, Brsk2, Btbd10, Bzw2,
C10ORF128, C11ORF88, C12ORF42, C12ORF5, C17ORF97, C1ORF64, C9ORF173, Camk1d, Capn1, Ccdc134, Ccdc91, CCL3L3, Ccna1, Ccne1, Ccr6, Cdkl4, Cep295, Cerk, Cfap53, Cfl2, Cldn14, Cops9, Coq6, Cpap, Cpeb3,
Csgalnact2, Cyp2u1, Depdc1b, Dexi, Dhrs4, Dhx16, Dhx38, Diaph1, Dolk, Dppa2, Dscam, Dusp12, Dync2i1, Epc1, Epha2, Ephx4, Exoc2, Exoc4, F2rl3, Fam72a, Far2, Fbxl15, Fbxw7, Fgd3, Fgf21,
Ftmt, Fut2, Fut9, Fxyd3, Gimap1-gimap5, Glcci1, Glt1d1, Gmppb, Gnal, Gpkow, Gpr18, Gprc6a, Gprin3, Gramd2a, Greb1, Gtf2a1, Gtsf1l, Gxylt2, H3c8, Heatr3, Hes2, Hif1an, Hoxa6, Hoxd8, Hyal2,
Ifngr2, Ift20, Ift46, Ikzf5, Il17a, Il36g, Ints5, Irag2, Irf4, Isg20l2, Itga9, Itgb4, Jmjd4, Jmjd6, Kcnd1, Kcnk6, Kcnmb2, Kcns2, Kera, Khdc4, KIAA2018, Kif1c, Kif27, Kif9, Klf11,
Klf8, Klhl38, Kpna2, Krt35, Lgi2, LOC101928991, Lrig2, Lrp4, Lrriq3, Lrrtm3, Lsm14b, Ltb, Man1c1, Man2a1, Map1lc3a, Mc2r, Mettl4, Mettl5, Mfap3l, Mfrp, Mix23, Mllt10, Mllt6, Mtnr1b, Mtrf1l,
Mxd1, Mybphl, Myo5c, Mysm1, Ncapd3, Ndufaf4, Nedd1, Nfatc4, Nhsl1, Nkpd1, Nod2, Nox1, Nploc4, Nudt22, Or2c1, Or51d1, Osm, Otc, Pabir2, Pacsin3, Paip1, Pals2, Patj, Pccb, Pcdha7,
Pcgf3, Pdcd1lg2, Pde7a, Peds1, Pex26, Pgghg, Pigc, Pigo, Pkd1l3, Pkn3, Pno1, Pnpt1, Polg, Poll, Polr2g, Polrmt, Pop5, Pop7, Ppargc1b, Ppp1r3d, Prkag1, Prkd2, Prps2, Prrg2, Prrt3,
Ptcd3, Ptchd3, Ptpre, Ptpru, Rab33b, Rabep1, Rad52, Rapgef2, Rapgef6, Rasef, Rbpj, Recql, Rhobtb1, Robo4, Rps6ka3, Rspo4, Rtp2, S100a3, Scmh1, Sctr, Scube3, Selenoi, Sfmbt2, Sh3pxd2a, Slc25a13,
Slc25a46, Slc26a9, Slc35c1, SLC35E2B, Slc37a4, Slc38a12, Slc38a5, Slc38a9, Rft1, Slc5a6, Slc6a8, Snap23, Snip1, Sntb2, Snx17, Soat1, Spata1, Spry3, St3gal6, Star, Stk10, Stk39, Styxl2, Sucnr1, Sun2,
Supv3l1, Syde1, Taf1b, Taf3, Taf5l, Tas2r138, Tbp, Tbxa2r, Tgm4, Tlcd3a, Tmed5, Tmed6, Tmem132c, Tmem135, Tmem169, Tmem238, Tmem42, Tmtc2, Tns4, Tomm22, Tpcn1, Trim10, Trim16, Trim33, Trmt2b,
Trp53inp2, Ttc23, Ttc39b, Ttc9, Twist1, Txlna, Ube2g1, Ube3b, Unc50, Vgll3, Vps36, Wrn, Xpo4, Zar1, Zbtb45, Zc3h12c, Zfand1, Zfp212, Zfp62, Zfp770, Zkscan3, Zkscan5, ZNF438, ZNF778, Zscan30
